# autosomal dominant centronuclear myopathy

Organism: Homo sapiens
Source: GenCC gene-disease validity submissions

Genes (3):
- DNM2 (dynamin 2): moderate (autosomal dominant, Ambry Genetics); definitive (autosomal dominant, ClinGen) PMID:16227997 PMID:17932957; strong (autosomal dominant, Labcorp Genetics (formerly Invitae)) PMID:16227997 PMID:20529869; supportive (autosomal dominant, Orphanet) PMID:16227997; 1 more
- MTMR14 (myotubularin related protein 14): moderate (autosomal dominant, PanelApp Australia) PMID:17008356 PMID:19465920
- BIN1 (bridging integrator 1): supportive (autosomal dominant, Orphanet) PMID:25260562

Identifier: MONDO:0008048
